Organism: Homo sapiens
Source: Harmonizome dataset Allen Brain Atlas Prenatal Human Brain Tissue Gene Expression Profiles
Set type: tissue
Association: gene-tissue associations by differential expression of gene across tissues
Measurement: gene expression by microarray

High expression (477):
HDC, HCRT, PMCHL2, PMCH, RNF183, OXT, CCL18, FEZF1, SIX6, CLC, TSGA10IP, AVP, CALCR, CITED1, KCTD3, OTP, SIM2, RADX, OC90, PEG10, ONECUT3, FUT3, ONECUT2, MINAR2, LILRA3,
ATP6V1C1, GAL, NEB, LINC-PINT, ONECUT1, GNRH1, THRSP, LIN7C, SLC19A3, MAOB, KASH5, AKIRIN1, KLRC4, VDR, KLRC1, SERPINA5, KLRC3, ZCCHC18, PITX2, ASH1L-AS1, EGFL6, SHISAL2A, SOX10, MBOAT7, SLC3A1,
CYP24A1, EBF2, DLK1, MAGEL2, NKX2-2, AHI1, HSD17B6, PODNL1, TRH, QPCT, CLIC5, DHRS2, PNPO, TENT5A, MAOA, DEUP1, USP45, AMHR2, B4GALT6, PTPRE, ECEL1, DDC, HLA-DQA2, SEC11C, ELOVL4,
TMEM255A, RAB27B, RFK, CFC1, HMX2, ERAS, MIA3, HABP2, TLE6, SLC5A1, PDYN, DCUN1D2, NPFF, INPP5F, KLHDC8B, IGSF1, CD1E, DIRAS3, DGCR2, MYPN, TMEM17, TMEM41B, LIN28B, C22orf42, RGS13,
LINC01549, GPC3, UBL3, PTS, RGS9, DZIP1, TMC4, PRDM13, C12orf71, AFG3L2, WDR31, TCEAL7, ISL1, ART4, TUSC3, SLC46A2, PLEKHB1, SERPINB3, FAAH2, NAP1L5, NIPAL4, SCCPDH, OCIAD1, FAM216A, SLC12A5,
GKAP1, ENPP4, MYO3B, LYRM9, ZCCHC12, GPR17, ZAR1, SGCZ, NPPC, YIPF1, EMC7, RNF128, PRNP, CHGB, SLC10A4, BARHL2, NAP1L3, OXCT1, PGRMC1, TPST1, SPINK6, TSPYL2, KLRC2, LOC649294, MAP2K4,
BEND6, SLC25A13, BORCS7, CRYGC, PCSK1, SLC18A2, DNAJC21, NAP1L2, LINC03124, KRT72, FNDC8, HPRT1, SEC23IP, SLC26A11, B3GNT1, RAMAC, CIB4, CBLN1, C4BPA, CPEB2, SCN7A, BAMBI, GLYAT, SNHG14, DES,
PTH, GPC5, RET, LMBRD1, PEG3, LRRK2, BCO2, SST, LONRF3, TBCA, TOR1B, NMS, RFX4, NLGN4X, ECE2, MSH3, MT1E, STRAP, SDR42E1, KIF6, UQCC1, GHRH, NEBL, VWC2, ARHGAP36,
CPXM2, POTEE, AFAP1L2, TMEM42, THEM4, KANK1, SCOC, CD1A, SLC2A11, CTSA, TMEM114, IFIT1, KCNC1, PRSS30P, CDH19, PGAP6, TM4SF4, PLAAT1, MREG, ANKRD20A9P, PDE11A, MEI1, DNAJA2, HSPA1A, FRMD7,
BPGM, MOAP1, CDH22, DKK4, PRKAR1A, CCNDBP1, ABHD14A, EBF3, SHC2, MCHR1, IMPA1, AWAT2, BABAM2, CC2D2B, NGB, TMX4, CENPVL1, ALDH5A1, NEURL3, SFTA3, FAM3B, ATXN3, MT1M, AQP11, GNA14,
IMPACT, TRAF3IP2, AEN, EAF1, SERPINB4, S100B, TAS2R4, SPCS1, BAK1, PIP4P2, ABTB3, CCDC196, FAM47E, TM7SF2, ALOX12, PRSS1, NKX6-2, GZMK, NOVA1, ARHGAP24, UGT2B7, CAMTA1, OSTF1, NBDY, NUDT16L2P,
SALL3, VKORC1L1, GPBP1L1, CST3, TLCD1, MSANTD4, TAOK3, PGAP4, SIGLEC9, ZFP42, NHERF4, CDC25A, SH3BGRL2, MT3, MRFAP1, OR7G3, KCNIP4, MRPL20, TBC1D24, FHL5, COMMD9, OAT, CYP2C8, TMC1, CTHRC1,
RAB18, PDIA3, LINC01120, IRF9, PPM1B, NWD1, SLC7A10, SYT12, AIFM3, CDHR2, PREPL, GRM8, PHYHIPL, HCG22, SYNDIG1L, BAIAP3, CHORDC1, SPOCK3, SFXN5, MT1L, FAM95C, FAM133A, INAVA, LGI2, FAM167A,
GABRE, PRSS3, NCOA7, GAD1, TMEM26, VAX1, CUEDC1, CISD2, GRID2, RTP1, NT5E, ANKRD54, MRPL34, ANKRD6, ATP5MG, CERT1, DTNA, ACAD9, LOC100129935, LINC01233, FAM89A, STAR, ENDOD1, ERICH2, APOD,
RNLS, BDH1, KRT18P65, SDS, RABGGTB, TSTD3P, SRD5A2, ALDOC, MOCS2, PNMA5, EML2, LOC728392, SCUBE2, PLD3, NAPB, NDUFA12, FZD5, CA2, INPP5E, SCG2, ABCC4, SELENOF, PMP2, ARSG, AGMO,
MAP2K1, FGF1, LOC728637, DAPL1, LINC00310, EDNRB, CLEC4A, ABCA5, ISOC1, CALB1, ACAN, BLCAP, NCMAP, MTNR1A, ASIC4, S100PBP, SLC22A4, MED10, TRPV2, FNDC9, KRT18, CEACAM21, PWARSN, PROC, PRXL2B,
DNER, DRD5, UBE2N, SLC13A5, FOXD2, SPHAR, PRSS3P2, PDIA3P1, SIDT2, ALK, RASEF, EMB, NDRG2, PON3, SLC6A2, FNDC3A, RWDD2B, SPIN2B, HTR1D, WDFY1, GLUD1, NDUFV2, ASIC2, GNAS, AGBL3,
LGALS13, CHUK, PSPC1, GOLM1, SULT1A1, HYCC2, ANKRD55, SLC7A11, ACOT12, MAGI1, POTEJ, NTSR2, CNIH1, TRIB2, GABARAPL1, KCTD17, SGSH, SCGB2A1, CD6, REV3L, CDC50A, MICU2, ATP23, DBX2, LKAAEAR1,
UGGT1, DNAAF4, INPP5J, TRHDE, ADIRF, TDH, SARAF, MT1H, NQO1, FOXA1, NANOS1, FBXW2, NDRG4, CADM1, APMAP, SPMIP5, SLC44A3, GLUD2, NKX6-1, CHRM2, NCAM2, ITM2B, C16orf82, UGT2B28, ANKRD20A5P,
LRRTM3, FAIM

Low expression (1015):
GHRLOS, IPO13, WDR45, WDR3, KRTAP13-2, MAP3K14, ENTR1P2, PPY2P, IGDCC3, FBXW11, MSL3, LAS1L, SUFU, DCLRE1C, ZNF266, PGLYRP2, CELA1, C9orf153, COX4I2, EMC3-AS1, MAB21L4, HAUS5, TTC16, BIN3-IT1, FBXO28,
PRR15L, INGX, LINC01547, HOXB4, ZNF234, TIGD5, SPRR2C, GALNT6, ZKSCAN7, NR2C2AP, DRAM2, TAS2R10, INO80B, KRTAP4-2, RPS16, SPATA46, GDF15, FLJ11292, CDC42SE1, PLA2G2D, SEPTIN11, PDE7A, FBXO46, SACK1E, AZU1,
ZNF616, ZNF611, LOC100129616, ZNF154, ELOA, DRC5, USH1C, HOXD8, LTB4R, SAMD8, CCDC142, ZNF345, FASTKD5, DFFB, TCN1, PMM2, SPDL1, ESRRA, DCHS1, POLE3, SCRT1, DAZAP1, SOCS3, KRTAP19-7, CNPPD1,
RPL13AP20, GPR156, MROH1, HDAC4, CIB3, GAPDHS, MAGEC1, MBD2, DGCR8, DISP3, FLT4, ZNF526, TIGD3, C7orf25, ZNF195, TNF, KCNQ1DN, LINC02880, SLC10A1, POU4F1, RNF151, FOXD3, RPS12, CD300E, CEP162,
DDB2, MEX3A, RCE1, PAN3, CELA2B, GPR31, RPS21, RPL10, SIRT7, BEND3P3, ZNF879, NIPBL, SYTL3, HOXA6, NLRP6, MUSK, CEP95, MBD1, VCF1, PKNOX1, SRF, MUC17, HIRIP3, DCP1A, LOC100132977,
PUS1, SPMIP3, USP7, G6PC1, CEP164, TENT4A, PANX2, ZSCAN10, CARHSP1, ZNF304, CT47A3, CTRL, ZNF765, NCK2, FAM174C, KRTAP15-1, CPTP, MEX3C, PCDHB16, PLVAP, FCN3, INE1, KLF13, AXIN1, CARNS1,
DNASE1L2, ARID2, C3orf36, GGT8P, RPS25, REDIC1, SLC23A3, FGD2, CYP4B1, SPART-AS1, RAX2, TSLIG3A, EZH2, PHYKPL, ENTR1, PTCRA, TRIM60, WRAP73, CFAP46, OR8G2P, PPP1R10, LCE2A, LINC02870, PHF20, SUPV3L1,
ARID3A, SLC30A2, CHRD, THAP7-AS1, OR1I1, NXT1, ZNF107, SLC13A2, NAB2, RBFA, SKP2, PRAC1, SLC45A3, LCE1F, LINC00313, LOC389199, GMEB1, CCDC146, SPATA3, CASP16P, ZG16B, FSAF1, RAF1, LINC01465, SP9,
C19orf67, KIR3DL3, CALCOCO1, SLC6A18, ZBP1, THOC6, UCK2, SPTBN2, ZNF761, ZNF324, USH2A, CAPN14, SNHG7, KRTAP19-5, MUC5AC, PLEKHG2, EPOP, ALKBH2, LCE2C, ZNF557, BCL2L13, TRIP4, KLRK1, GARIN1A, CCDC66,
PTK2, FERMT2, NOL8, POLH, SPATA31G1, KDM5B, ZNF668, RFC4, CCL28, MGC34800, BAHCC1, ISX, EMSY, GRAMD1A, ZNF595, ALPK1, LINC00339, ZNF862, NOS2, CISH, MTERF4, APOC4, DNAJC14, ZNF707, TRPV6,
ROCK2, KRTAP12-4, RPL17, MTERF1, ZNF384, DEFB132, C16orf90, GPR161, GOLGB1, BMF, EXOSC6, TTC3, HELB, TLR10, CENATAC, BCOR, ZFTA, FKBP6, PDE4D, MCUB, APBA3, ZNF66, SSC5D, MIR100HG, OVCH1,
KRTAP12-2, IL17RD, AUTS2, CCDC73, ZSCAN25, LINC01530, OR13F1, RNF222, RPS19, ZNF606, RPL7, RNF187, ZNF256, NUDT1, S100A2, PCSK9, ZNF549, RPL11, C1orf226, METTL16, CBX4, KRTAP5-2, ZNF562, POU2F3, HOMER3,
HAO2, WDR43, LGR5, GLIS3-AS1, SLC25A26, G6PD, TMIGD2, ATXN7, OR2M3, KLK6, OPN4, SBK1, IGSF9B, PPP1R14B, KCND1, LPAL2, GNL3L, PLEKHO1, NEK8, RHOD, CCL4, STAG3L1, ABCC2, ATF6B, ARL10,
FAM89B, ZNF200, RBP2, TSPO, ITPRIPL1, IL36A, ARK2C, UCP2, COX8C, PLEKHG7, SPATA31E1, GAFA1, HOXC5, RPL3L, DMTF1, SLC39A2, TGIF2LX, FAU, ACER1, RELA, CAPN15, MAPK7, ASB7, KRTAP10-3, H4C11,
CSE1L, HRH2, TNRC18, SLC16A13, NELFA, ARIH2OS, ZNF433, SNAI1, AARS2, OR10P1, PIK3C2B, FAM168B, RETREG3, ST3GAL4, TIMM8A, STXBP2, POGK, CAVIN4, ZNF347, ZNF682, ZNF764, SPRED3, KALRN, FAM3D, CSRP1,
C11orf21, CYFIP1, FFAR2, LIF, ZNF628, ZNF681, MYO1G, NOBOX, PTPN2, OR51S1, BCDIN3D, OR4C15, DNAL4, GMPPB, DAND5, DCAF8L2, OR52R1, METTL8, DUSP1, ZNF550, CLUHP3, NEUROD2, MEF2D, ASAP1-IT1, TMEM256,
ZC3H10, BCL10, TNFRSF8, SNX20, CYP4F2, SLC1A7, FREY1, BGN, GGA1, ZKSCAN5, HBS1L, VPS37B, P2RY8, MSH5, BNIPL, KIAA1614, MED19, LPAR2, SETBP1, ZNF836, LOC100272216, OR10G8, LOC284912, PNPLA7, PROM2,
H3-4, AADACL3, RBBP4, MED17, PRR13P3, UCP3, DIAPH1, MAPKBP1, ZBTB34, DVL2, ZNF177, RBMY1A3P, POMP, C20orf181, WNT1, C10orf62, INTU, DCUN1D3, TSPAN14, LSM8, ACVR1B, REN, ZSCAN32, SAT2, ZNF880,
MIA2, HCAR2, DBF4B, SYNGR4, ZNF148, MARF1, ZNF430, PNPLA1, GPBP1, DGAT2L6, GABRR3, LINC00342, SECISBP2, IRGM, CHD3, LRG1, ZNF663P, INO80, SPEM2, DLEU2, WDR86-AS1, UBXN2B, ZNF33A, IRF2BP1, C11orf16,
SNRNP48, MSL2, DNAJC17, SLC25A45, KLK3, MLXIP, MCM3AP-AS1, CPLX3, U2SURP, ZNF479, FCAMR, TRIM13, SERBP1, PLSCR3, AXDND1, FUOM, NECTIN4, BRME1, AGPAT4-IT1, TIPARP, CCNB1IP1, TTLL5, DRAXIN, CEBPE, ZNF302,
ALMS1P1, HINFP, JPH1, THPO, DCST1, KIAA0753, IFNA1, IPO5, GVINP1, RPL10L, ZNF264, SEC63, RPS27, LBR, ALS2CL, HERC2P2, STX19, PRPF4, PRKX, DND1P1, RTRAF, OR6M1, RAD9B, ZNF2, MICAL1,
STARD8, RNF113B, LOC730110, JMY, TRABD, SFTPB, RTTN, KCNK5, AGAP11, ZNF517, ZNF22, TRPV3, KYAT1, PURB, RGS8, ADAMTSL4, TMEM250, ARNT, ST14, STAB1, KRT76, ZNF581, LRRC3C, TAOK1, CYP2F1,
ZNF56P, LCE3D, RPS29, ARHGAP27, NEUROG3, LINC00205, RPL35A, OBI1, EEF1A1, RHEX, USP37, TTLL8, IVNS1ABP, SUSD6, DUS1L, TUT1, C11orf86, SLC39A1, NUTM2E, PROKR1, H1-8, SETX, PCID2, PLEKHM1, CES1,
CD274, TMEM198, CDC42EP3, PTRH2, KCNG1, HYAL2, LOC441455, AKAP4, PARL, YPEL4, PPM1D, CCL15, FGFR4, RAB5C, MIR1-1HG, SLC26A1, SNRPD2, TTLL13, RPS20, VTI1A, MYO1A, PER2, SMC1A, ZNF28, LTBP2,
SLC34A1, GAS2L1P2, CHRM1, H1-0, SND1-IT1, PCBP4, RPL10P1, PROSER3, AMOTL2, LOC646938, PAXBP1, JPX, SRGAP1, UTP20, H3C2, LOC731157, MYBPH, WAS, IL19, ZNF676, UBN1, MS4A8, U2AF1, GARIN2, MTF1,
COL6A2, PCGF1, CHRNB3, SLC25A29, GDNF, CRTC3, TBX15, RANBP6, LINC00602, H3C4, ZNF782, TMSB4XP8, H3C7, UNC13D, LRIG2, AKT1, ARHGEF2, SOX11, AQP8, FAM110D, ADAMTS14, INTS10, NEUROG2, HHIPL1, ZNRF2,
CCR9, DND1P2, VPS37C, RAB3IL1, MTA2, SETMAR, YIPF2, AGAP9, YWHAE, ASB10, KNOP1, ALMS1, C2CD3, RBM4B, LOC90246, SFN, FAM187B, CD2, GDPD4, ZNF419, NCF4, EIF4E2, TERT, IFT172, SERPINB10,
OR52W1, LSM2, MFSD6L, PARP11, DEFB115, LOC100130093, NUP85, ADAM33, ACTL9, PPP1R18, RBCK1, DHX37, SLC17A7, MAP3K11, KLF17, TTYH3, ZNF813, DDX11L2, TCF21, TAF1C, EXD2, PABPC1, OGG1, PICSAR, WWC2-AS2,
ABCB7, CCDC78, TOMM22, GRHL1, NAIF1, ZNF35, ERICH1, TLR9, TLX1NB, CRYZL1, PATL2, MBD3, PCDHA13, ZNF320, MDS2, KRTAP12-3, RPSA, APOBEC4, KCNK15, ACCSL, CREB3L4, CNTROB, PHKA2, FASN, DOCK7,
RAD54L2, CHRM4, RBM3, ZNF117, CLEC10A, RP9, OR4C16, MEX3B, ADRB1, SH2D6, TOGARAM1, TSLIG2, PRDM6, EPOR, ANP32A, CUTALP, TRIM54, PRSS22, FAM90A27P, CPLANE2, OSGIN1, CCND3, ZNF202, ALDH3A2, CEP128,
STK38, RTP5, ERVW-1, ZNF460, GLYR1, RPL37, AREL1, NFKBIL1, FAM131B, LOC100129917, NPY4R, PALM, TMEM97, BPTF, TMPRSS2, HTR6, RHOBTB1, RBBP8NL, KRTAP25-1, TMEM92, CDCA4, TEPSIN, TRMT10C, ZNF962P, IL4,
OSGEP, PTPRCAP, DLL1, OR7C2, LINC00294, CBARP, DDX20, FBL, PGK2, LMBR1L, WRAP53, LINC01144, UGT2A1, APRT, KIRREL3-AS3, PHETA1, PHF7, APOBEC3D, ADRB3, MYB, ZNF519, TBCEL, EIF5A2, CHRDL1, LRFN1,
MUC1, IGFBP2, GJA3, CABP4, RPP30, CFAP141, LOC645937, RLIMP3, NUP58, MUS81, CLCN1, PGRMC2, KRT38, NFIC, PAFAH1B1, C18orf15, SCNN1B, TRMT2A, RXFP4, ZSWIM4, PPY, BCL7C, MYMK, HEMK1, SLCO6A1,
SUPT6H, BTN2A3P, OR2A4, EIF4BP3, GPR173, CYP2D7, NCAPD3, DNM1P46, UBTD2, MCM6, IP6K3, OPN1LW, ZSWIM9, PCDHB19P, H4C6, OR2G6, KRTAP9-4, FGD4, SPANXN2, SYT8, SLC17A4, TTC17, SEC14L1, RPLP2, ALOX15,
SF1, NRROS, RBM28, NUP62, SOX4, FAAP24, JUP, ZBED2, PKN1, TFDP2, CCDC154, TCL1A, SDC4, BRMS1, ZNF135, KCNRG, BEST4, FOXI1, LOC100129434, H4C5, VNN2, CLEC9A, RNF32-DT, ZSCAN26, THG1L,
OSBP, PAEP, MUC4, SLC39A5, DPT, TNPO2, GPR107, ZNF286A, PKP1, ARID3C, SMU1, HILPDA, KIF18B, ERI2, NKG7, KCNJ15, H2BC15, PSMG2, PRAP1, WDR20, MEX3D, FRA10AC1, TMEM69, CCSAP, MRPL42P5,
ZNF833P, RNF38, MOGAT3, PHF8, SFR1, RPS23, LZTS2, ATP13A5, NCR1, IGF1R, RPL27, H3-3A, TIAM2, ZFP69B, NINL, OR10G7, CAMKK2, ZNF84, SIAH2, LOC100129478, CYP1A2, ZNF542P, OR1G1, MACF1, VPREB1,
AP5Z1, TARP, ZNF600, PRSS12, MS4A12, CILK1, LRTM3, SPHK1, OR13C4, RPL23AP32, ATXN7L2, AKAIN1, OR11H12, SLC17A9, MRTO4, ZNF141, TRNAU1AP, KRTAP11-1, OR10A6, SORT1, RAPH1, TMEM81, PGBD3, ERLEC1P1, ZNF239,
ZNF728, RPLP0P2, RAI1, IKBKG, ARMCX6, DNAJC18, LOC440570, NHSL3, GAL3ST3, CSRNP2, SLC7A5P2, CHD9, XKR8, C2orf68, EIF2S3, OR8D2, MRPL45, TRMT61A, SNF8, SAYSD1, DAB2IP, PHF3, PRM2, RBSN, MEGF9,
CLEC12A, SNUPN, DCP2, NEDD4L, ZNF665, ACER2, DYRK1B, OR1D4, LINC00482, DUOXA2, TSPO2, CDR2L, RPL13AP3, GLB1L3, SLC30A7, RPL17P50, HOXD9, DMP1, NFS1, DENND11, TMEM278, DBN1, FCRL5, SAMD4B, ZKSCAN1,
ZNF354C, SLC26A4, DEFB104A, ZFP41, ZNF85, OTULIN, SOX18, SRGAP3, PRSS54, FBXW8, CCDC71, LENG9, APC2, TOPBP1, KLHL28

Gene set: lateral hypothalamic area, tuberal part
